Disease: sick sinus syndrome
Species: Mus musculus
Database: Rat Genome Database disease ontology annotations
Description: A condition caused by dysfunctions related to the SINOATRIAL NODE including impulse generation (CARDIAC SINUS ARREST) and impulse conduction (SINOATRIAL EXIT BLOCK). It is characterized by persistent BRADYCARDIA, chronic ATRIAL FIBRILLATION, and failure to resume sinus rhythm following CARDIOVERSION. This syndrome can be congenital or acquired, particularly after surgical correction for heart defects.
Identifier: DOID:13884
Synonyms: Sick Sinus Node Syndrome; Sinus Node Disease; Sinus Node Diseases; sinus node dysfunction; sinus node infection
Parent terms: is a sinoatrial node disease; is a syndrome; is a Sinus Arrhythmia; is a Heart Block
Child terms with annotated genes: Sick Sinus Syndrome 3 (1); Sick Sinus Syndrome 4 (1); Sick Sinus Syndrome 1, Autosomal Recessive (1); Sick Sinus Syndrome 2, Autosomal Dominant (1)
Evidence codes: IAGP association of genotype and phenotype; ISO sequence orthology

Genes annotated directly (11):
- Myh6 (myosin, heavy polypeptide 6, cardiac muscle, alpha): ISO from CTD PMID:21378987
- Ank2 (ankyrin 2, brain): susceptibility, ISO PMID:15178757
- Lmna (lamin A): ISO from ClinVar PMID:25741868
- Hcn1 (hyperpolarization activated cyclic nucleotide gated potassium channel 1): IAGP from MouseDO
- Kcnj5 (potassium inwardly-rectifying channel, subfamily J, member 5): ISO from CTD PMID:26831068
- Pomc (pro-opiomelanocortin-alpha): ISO from CTD PMID:19039989
- Mecp2 (methyl CpG binding protein 2): ISO from ClinVar PMID:32581362
- Cacna1d (calcium channel, voltage-dependent, L type, alpha 1D subunit): IAGP from MouseDO; ISO from CTD PMID:26831068
- Scn5a (sodium channel, voltage-gated, type V, alpha): IAGP from MouseDO; ISO from ClinVar PMID:20129283
- Agt (angiotensinogen): ISO PMID:22242192
- Snta1 (syntrophin, acidic 1): ISO from ClinVar PMID:25741868

Further genes annotated to more specific terms (2):
- Gnb2 (guanine nucleotide binding protein (G protein), beta 2)
- Hcn4 (hyperpolarization-activated, cyclic nucleotide-gated K+ 4)
